Disease: Neuronal loss in central nervous system
Species: Homo sapiens
Database: DisGeNET, all sources
UMLS: C1850496
Class: Finding

Score 0.1 to 0.3 (37):
ADH1C, CSF1R, CTSD, DNMT1, FUS, GBA1, GLUD2, GRN, HTT, MAPT, NPC1, NR4A2, PDYN, SERPINI1, PIGA, POLG, PRNP, PSAP, PSEN1, ATXN2, ATXN8OS, TBCD, TBP, PLA2G6, VAPB,
ZNHIT3, SNCAIP, FIG4, SCO2, SLC9A6, CHMP2B, BSCL2, VAC14, KCNT1, NARS2, C9orf72, BRAT1
